# Kidney Progenitor Cells

Organism: Homo sapiens
Source: Enrichr library PanglaoDB Augmented 2021
Set type: marker genes of a cell type
Resource: https://panglaodb.se/

Genes (105):
- AADAT (aminoadipate aminotransferase)
- ADAMTS15 (ADAM metallopeptidase with thrombospondin type 1 motif 15)
- ADAMTS3 (ADAM metallopeptidase with thrombospondin type 1 motif 3)
- ADGRL2 (adhesion G protein-coupled receptor L2)
- ADRA2C (adrenoceptor alpha 2C)
- AMOTL2 (angiomotin like 2)
- ANTXR1 (ANTXR cell adhesion molecule 1)
- B4GALNT1 (beta-1,4-N-acetyl-galactosaminyltransferase 1)
- BCAR1 (BCAR1 scaffold protein, Cas family member)
- BOC (BOC cell adhesion associated, oncogene regulated)
- C1QL1 (complement C1q like 1)
- C1QL4 (complement C1q like 4)
- CACNA2D1 (calcium voltage-gated channel auxiliary subunit alpha2delta 1)
- CAP2 (cyclase associated actin cytoskeleton regulatory protein 2)
- CD276 (CD276 molecule)
- CDH2 (cadherin 2)
- CDR2L (cerebellar degeneration related protein 2 like)
- CERS1 (ceramide synthase 1)
- CHST3 (carbohydrate sulfotransferase 3)
- CITED1 (Cbp/p300 interacting transactivator with ED-rich tail 1)
- CNN3 (calponin 3)
- CTXN1 (cortexin 1)
- DAB2IP (DAB2 interacting protein)
- DDAH1 (dimethylarginine dimethylaminohydrolase 1)
- DZIP1 (DAZ interacting zinc finger protein 1)
- EFNB3 (ephrin B3)
- EMILIN3 (elastin microfibril interfacer 3)
- ENAH (ENAH actin regulator)
- EPB41L1 (erythrocyte membrane protein band 4.1 like 1)
- EYA1 (EYA transcriptional coactivator and phosphatase 1)
- EYA4 (EYA transcriptional coactivator and phosphatase 4)
- FAT1 (FAT atypical cadherin 1)
- FERMT2 (FERM domain containing kindlin 2)
- FHOD3 (formin homology 2 domain containing 3)
- FIGN (fidgetin, microtubule severing factor)
- FJX1 (four-jointed box kinase 1)
- FKBP10 (FKBP prolyl isomerase 10)
- FLNC (filamin C)
- FOXC1 (forkhead box C1)
- FZD7 (frizzled class receptor 7)
- GLI2 (GLI family zinc finger 2)
- GLI3 (GLI family zinc finger 3)
- GLRB (glycine receptor beta)
- GNG12 (G protein subunit gamma 12)
- GPC6 (glypican 6)
- GPR161 (G protein-coupled receptor 161)
- GPX8 (glutathione peroxidase 8 (putative))
- GTF2IRD1 (GTF2I repeat domain containing 1)
- HSPA12A (heat shock protein family A (Hsp70) member 12A)
- ID4 (inhibitor of DNA binding 4)
- IGDCC4 (immunoglobulin superfamily DCC subclass member 4)
- IL17RD (interleukin 17 receptor D)
- KCNIP3 (potassium voltage-gated channel interacting protein 3)
- KIAA1549 (KIAA1549)
- KIF7 (kinesin family member 7)
- LAPTM4B (lysosomal protein transmembrane 4 beta)
- LARP6 (La ribonucleoprotein 6, translational regulator)
- LIFR (LIF receptor subunit alpha)
- LRCH2 (leucine rich repeats and calponin homology domain containing 2)
- LRP4 (LDL receptor related protein 4)
- LYPD6 (LY6/PLAUR domain containing 6)
- MAGI1 (membrane associated guanylate kinase, WW and PDZ domain containing 1)
- MAP1B (microtubule associated protein 1B)
- MEIS3 (Meis homeobox 3)
- MEX3A (mex-3 RNA binding family member A)
- MID1 (midline 1)
- MPDZ (multiple PDZ domain crumbs cell polarity complex component)
- NCKAP1 (NCK associated protein 1)
- NES (nestin)
- NR2F1 (nuclear receptor subfamily 2 group F member 1)
- NR2F2 (nuclear receptor subfamily 2 group F member 2)
- NXN (nucleoredoxin)
- OBSL1 (obscurin like cytoskeletal adaptor 1)
- OSR1 (odd-skipped related transcription factor 1)
- PAX2 (paired box 2)
- PCGF2 (polycomb group ring finger 2)
- PFN2 (profilin 2)
- PRKAA2 (protein kinase AMP-activated catalytic subunit alpha 2)
- PRTG (protogenin)
- PTPN21 (protein tyrosine phosphatase non-receptor type 21)
- PTPRG (protein tyrosine phosphatase receptor type G)
- PTPRU (protein tyrosine phosphatase receptor type U)
- RAI14 (retinoic acid induced 14)
- RBFOX2 (RNA binding fox-1 homolog 2)
- SALL1 (spalt like transcription factor 1)
- SCARA3 (scavenger receptor class A member 3)
- SERTAD4 (SERTA domain containing 4)
- SEZ6L2 (seizure related 6 homolog like 2)
- SIX1 (SIX homeobox 1)
- SIX2 (SIX homeobox 2)
- SIX4 (SIX homeobox 4)
- SLC26A10P (solute carrier family 26 member 10, pseudogene)
- SLIT2 (slit guidance ligand 2)
- SMARCA1 (SNF2 related chromatin remodeling ATPase 1)
- SMO (smoothened, frizzled class receptor)
- SOX9 (SRY-box transcription factor 9)
- SYDE1 (synapse defective Rho GTPase activating protein 1)
- TEAD1 (TEA domain transcription factor 1)
- TENM3 (teneurin transmembrane protein 3)
- TRAM1L1 (translocation associated membrane protein 1 like 1)
- TUBB2B (tubulin beta 2B class IIb)
- TUSC3 (tumor suppressor candidate 3)
- WT1 (WT1 transcription factor)
- YAP1 (Yes1 associated transcriptional regulator)
- ZFHX4 (zinc finger homeobox 4)
